# hsa-miR-489-3p

Organism: Homo sapiens
Source: ENCORI (starBase), predicted sites supported by Argonaute CLIP-seq

Targets (1176):
AAK1, ABCA1, ABCA5, ABCC2, ABHD10, ABI2, ABL2, AC004687.2, AC004832.3, AC005520.1, AC008770.2, AC009879.3, AC013489.1, AC015813.2, AC026464.6, AC068831.6, AC118553.2, AC132217.2, ACBD3, ACLY, ACO1, ACSL3, ACTR1B, ACVR1, ACVRL1,
ACYP1, ACYP2, ADAM10, ADAM23, ADAMTS5, ADAR, ADCY6, ADCY9, ADD3, ADGRB3, ADGRL2, ADIPOR2, ADPGK, ADRA2A, AEN, AFF4, AFG2A, AGL, AGO2, AGPS, AHCTF1, AHRR, AK5, AKAP6, AKIRIN1,
AKIRIN2, AL138752.2, AL355312.5, ALDH1A1, ALDH3A2, AMIGO2, AMMECR1L, AMPD2, ANKRD17, ANKRD46, ANLN, ANTXR1, ANTXR2, ANXA7, AP001931.2, AP1G1, AP1M2, AP1S1, AP1S2, AP3S1, APBB2, APH1B, APMAP, APOLD1, APOOL,
APPBP2, AQP4, ARF3, ARFGEF2, ARHGAP32, ARHGAP35, ARID2, ARID3B, ARL10, ARL2BP, ARPP19, ASPH, ATAD2, ATF2, ATL3, ATP11C, ATP2A2, ATP2B2, ATP2B3, ATP5IF1, ATP6AP1, ATP6V0A2, ATP6V1A, ATP6V1C1, ATP9A,
ATRNL1, ATXN1, ATXN7, ATXN7L3B, AUH, B3GLCT, B4GALT1, B4GALT3, B4GALT5, BACH1, BCAP29, BCLAF1, BEND3, BEND4, BEND7, BICRAL, BIRC6, BLOC1S5-TXNDC5, BLOC1S6, BLTP3B, BMI1, BPNT2, BRD3, BTBD10, BTBD7,
BTG1, C14orf119, C1orf198, C4orf46, C5orf15, C6orf89, C8orf33, CABLES1, CACNA1H, CACNA2D1, CACUL1, CALD1, CALM1, CALU, CAMK2N1, CANT1, CANX, CAPZA1, CARD10, CAVIN2, CBL, CBX5, CBX8, CCDC86, CCDC88A,
CCDC91, CCL7, CCN2, CCND1, CCND2, CCNG1, CCNL2, CCSER2, CCT6A, CD164, CD276, CD44, CD55, CD59, CD93, CD99L2, CDC25B, CDC42BPA, CDC50A, CDC73, CDCA4, CDH1, CDH11, CDH5, CDIPT,
CDK1, CDKN2B, CDV3, CDX2, CECR2, CELF2, CERS6, CHAMP1, CHD1, CHD9, CHFR, CHIC1, CHKB-CPT1B, CHL1, CHML, CHMP1A, CHMP2B, CHN1, CHST3, CLASP2, CLDN12, CLDN6, CLIP4, CLOCK, CLVS1,
CLVS2, CMTM4, CMTM6, CNOT6, CNOT6L, CNST, CNTRL, COG8, COL12A1, COL1A2, COL4A1, COL5A1, COL6A3, COLGALT1, COPS2, CORO7, COX7A2L, COX8A, CPD, CPE, CPEB4, CPOX, CPT1B, CRAMP1, CREBRF,
CREBZF, CRIPT, CRK, CRLF3, CRTAP, CRY2, CSNK1A1, CSRNP3, CTDSP1, CTDSPL, CTDSPL2, CTNND1, CTSZ, CTTN, CTTNBP2, CUL3, CUL4B, CWC25, CXCL12, CXCL2, CXCL5, CXXC5, CYCS, CYLD, CYREN,
DAG1, DAPK1, DCAF10, DCAF12, DCAF7, DCBLD2, DCLK1, DCP1A, DCP2, DCTN4, DCTPP1, DDAH1, DDI2, DDX3X, DDX47, DDX55, DEDD2, DEK, DEPTOR, DESI2, DET1, DGCR8, DHTKD1, DHX33, DICER1,
DNAAF9, DNAJB1, DNAJB14, DNAJC12, DNAJC13, DOCK5, DPAGT1, DPY19L1, DPY19L4, DPYSL2, DR1, DST, DTL, DUS4L-BCAP29, DUSP1, DUSP2, DUSP4, DYNC1LI2, DYNLRB1, E2F7, EEF1E1, EEF2K, EEIG1, EFNA5, EFR3A,
EIF1AX, EIF2A, EIF2AK1, EIF2S1, EIF4A1, EIF4B, EIF4EBP2, ELF1, ELF4, ENOPH1, EPDR1, EPM2AIP1, ERGIC1, ERI1, ERLEC1, ERO1A, ERRFI1, ETNK1, ETS2, EXOC5, F11R, F2R, FAF1, FAM107B, FAM199X,
FAM20B, FAM241A, FAM53C, FAM81A, FAM8A1, FAM91A1, FAR1, FAS, FAT4, FBLIM1, FBN1, FBXL17, FBXL5, FBXO7, FBXW7, FCHSD2, FEM1B, FEM1C, FEN1, FGF2, FGF5, FGFR2, FHL2, FIGN, FLNB,
FLNC, FLRT2, FMR1, FNDC3A, FNDC3B, FNIP1, FOXK1, FOXK2, FOXN3, FOXQ1, FRMD6, FRMD8, FRS2, FRY, FSTL1, FTO, FUT4, FUT9, FYCO1, FZD3, G3BP2, GALNT10, GATAD2A, GATAD2B, GCA,
GDI2, GET1, GGA2, GGPS1, GHITM, GINS1, GIT2, GJA1, GLUD1, GLUL, GLYR1, GMCL1, GMFB, GNA13, GNAL, GNB1, GNG12, GNG4, GNPTAB, GOLGA8B, GOLPH3, GORASP2, GPCPD1, GPD2, GPRC5B,
GRB10, GRIK2, GSN, GSPT1, GTF2A1, GTF3C4, GUCY1A2, GXYLT1, H2AJ, HACE1, HAPSTR1, HAX1, HBEGF, HCFC1, HDLBP, HEG1, HELLS, HELZ, HHIP, HIF1AN, HIGD1A, HIPK3, HMBOX1, HMGA2, HMGN4,
HNRNPA0, HNRNPA3, HNRNPU, HPRT1, HPS5, HS1BP3, HSD17B11, HSP90AA1, HSPA13, HTATSF1, HYCC2, IBTK, ICMT, ID4, IGF1R, IGF2, IGF2BP2, IKZF2, IL13RA1, IL6ST, ILF3, ING1, INO80D, INSIG1, INSIG2,
INSR, IP6K1, IPO7, IQGAP1, IQSEC1, IREB2, IRF2BP2, IRS2, IST1, ITCH, ITGA6, ITGAV, ITGB1, ITGB3, ITGB5, ITGB8, ITM2B, ITPRID2, JADE1, JAG1, JCAD, JMJD1C, KAT6A, KAT7, KATNAL1,
KATNBL1, KCNC2, KCNK1, KCTD12, KDELR2, KDM5A, KDSR, KIF1A, KIF3A, KIF3B, KITLG, KLF3, KLF9, KLHL21, KLHL24, KLHL28, KLHL5, KPNA5, KPNA6, KRAS, KRT7, L2HGDH, LAMP2, LATS2, LCA5,
LCOR, LCP1, LDHA, LDLR, LGALSL, LGR4, LHFPL2, LIN7C, LIPA, LMO3, LONRF2, LOXL3, LPL, LPP, LRP11, LRP12, LRRC14, LRRC4, LRRC45, LRRC58, LRRC7, LSG1, LSM14B, LUC7L3, LY75,
LYPLA1, MAFK, MAML1, MAN1A1, MAN1A2, MANEA, MAP1LC3B, MAP2, MAP2K1, MAP3K2, MAP3K20, MAP3K3, MAP4, MAP4K4, MAP9, MAPK1, MAPK14, MAPK1IP1L, MAPK6, MAPK8, MAPRE2, MARCHF1, MASP1, MAT2A, MATR3,
MAVS, MAZ, MBD6, MBIP, MBNL1, MCFD2, MCL1, MCM10, MECOM, MED13, MED13L, MEF2A, MEGF9, MESD, MET, METTL16, MEX3A, MFN2, MGA, MGLL, MIA3, MIB1, MICAL2, MICU2, MIDN,
MIER3, MKLN1, MLLT10, MMP16, MMP2, MOB1B, MPEG1, MRE11, MRPL19, MSANTD4, MSN, MTCH2, MTCL2, MTDH, MTF1, MTFP1, MTR, MTUS1, MXI1, MYBL1, MYCBP2, MYCT1, MYLIP, MYO5A, MYO6,
MYOF, MYZAP, MZT1, NAA50, NACC2, NADK2, NAMPT, NAP1L1, NAPB, NARS1, NAV2, NBR1, NCOA1, NCOA3, NCOA5, NDUFV2, NEBL, NECAB1, NECAB3, NEFL, NEK6, NEMF, NEMP1, NETO1, NEXMIF,
NF2, NFAT5, NFE2L1, NFE2L2, NFIB, NFIL3, NFYA, NIN, NIPA1, NLK, NOTCH1, NOTCH2, NPNT, NR2F6, NRAS, NRBP2, NT5E, NUCKS1, NUDT4, NUFIP2, NUP43, OAZ2, OCRL, OLFM3, OSBPL11,
OTUD4, OTUD5, P4HA2, PABIR2, PABPC1, PAFAH1B2, PAICS, PAIP1, PAIP2, PALM2AKAP2, PALS1, PAM, PAN3, PANK3, PANX1, PAPPA, PAQR3, PARD6B, PARP14, PATL1, PBXIP1, PCBP2, PCDH10, PCDHB14, PCGF5,
PCMTD2, PCNX4, PCTP, PDCD6-AHRR, PDE4B, PDE4D, PDF, PDGFRL, PDK4, PDS5B, PDZD11, PEAK1, PEBP1, PEDS1, PELI1, PERP, PEX19, PFDN4, PFN2, PGAM1, PGK1, PGM2L1, PHC3, PHF13, PHF6,
PHLDB2, PHLPP2, PHTF2, PIGK, PIK3C2A, PIK3R1, PIK3R6, PIP4K2A, PJA1, PKD1, PKDCC, PKIA, PKM, PKP4, PLBD2, PLD1, PLEKHA1, PLEKHA2, PLEKHA5, PLEKHB2, PLOD3, PLS1, PLSCR4, PMEPA1, PMP2,
PNISR, PODXL, POFUT1, POGK, POLR1F, POPDC1, PPCS, PPIF, PPIL4, PPM1B, PPM1H, PPM1L, PPP1CB, PPP1R16B, PPP1R26, PPP1R3C, PPP1R8, PPP1R9A, PPP2R1B, PPP3CA, PPP3CB, PPP4R2, PPP6R3, PPTC7, PRC1,
PRDM1, PRDX6, PRELID3B, PRKAA1, PRKAA2, PRKAG2, PRKCH, PRKCI, PRKX, PRMT6, PRP4K, PRRC1, PRRC2C, PRXL2A, PSAT1, PSD3, PSMC6, PSMD10, PSME3, PTBP2, PTCD3, PTEN, PTGER4, PTGFRN, PTGS1,
PTGS2, PTPN11, PTPN4, PTPRK, PUS7L, PXK, QARS1, QDPR, QKI, QSER1, RAB14, RAB1A, RAB1B, RAB22A, RAB27B, RAB2A, RAB3A, RAB3B, RAB3C, RAB40B, RAB6B, RAB8B, RAD18, RAD9A, RAF1,
RALGAPB, RAN, RANBP6, RAP1GDS1, RAP2A, RAPGEF2, RAPGEF5, RAPH1, RASSF3, RBFOX2, RBL1, RBM12, RBM12B, RBM19, RBM47, RBM7, RBM8A, RBMS1, RC3H1, RCN1, RCOR1, RECK, REEP3, RELL1, REPIN1,
REPS2, RESF1, RETREG1, RETREG3, RGL1, RGS16, RGS5, RHEBL1, RICTOR, RIF1, RILPL2, RIMOC1, RIOK3, RLIM, RNF11, RNF111, RNF121, RNF138, RNF144A, RNF44, RO60, RPL15, RPL22, RPL39, RPN2,
RPRD1B, RPS4X, RPS6KB1, RPTOR, RRAS, RSRC2, RSU1, RTL8A, RYBP, S100A11, SACM1L, SAMD4B, SARAF, SART3, SASH1, SBNO1, SCAMP5, SCARB2, SCG5, SCML1, SCML2, SCN2A, SCOC, SCP2, SCRN1,
SEC22C, SEC24A, SEC24D, SEC62, SEL1L, SELENOI, SELENOS, SELENOT, SEMA3C, SEMA4B, SEMA6D, SENP6, SEPTIN2, SEPTIN9, SERPINE1, SERPINI1, SERTAD3, SESN3, SFT2D2, SFXN1, SGCB, SGK1, SGPL1, SGPP1, SH2B3,
SH3PXD2A, SHOC2, SIKE1, SIRT1, SLC12A2, SLC19A2, SLC1A4, SLC25A23, SLC2A1, SLC2A13, SLC2A3, SLC35A1, SLC38A2, SLC39A14, SLC44A1, SLC44A2, SLC4A7, SLC5A3, SLC6A15, SLC71A1, SLC7A1, SLC7A11, SLC7A2, SLC9D1, SLF2,
SLK, SLMAP, SMAD5, SMARCA1, SMARCA5, SMARCAD1, SMARCC2, SMC1A, SMCHD1, SMG1, SMPX, SMURF1, SNAP23, SNN, SNRK, SNRPD1, SNX10, SNX18, SNX27, SNX3, SNX30, SOD2, SON, SOX11, SOX4,
SPAG9, SPAST, SPATA2, SPATS2L, SPIN1, SPIRE1, SPOCK2, SPOPL, SPRTN, SPRYD7, SPTAN1, SPTBN1, SPTLC1, SPTLC2, SPTSSA, SPTY2D1, SRGAP1, SRPK1, SRPK2, SRSF1, SRSF11, SRSF3, SRSF4, SSR1, STAC,
STARD3NL, STARD7, STC1, STEAP3, STK38L, STK40, STRN, STRN3, STS, STX3, STX7, STYX, SUN1, SUPT4H1, SUPT7L, SUZ12, SWAP70, SYNCRIP, SYNM, SYP, SYTL5, SZRD1, SZT2, TAB2, TACC1,
TAF6, TANC1, TAOK1, TASOR2, TBC1D24, TBL1XR1, TCEAL3, TCF7L2, TENT5A, TFPI, TFRC, TGFBI, TGFBR1, TGFBR3, TGIF1, TGOLN2, THAP6, THBS1, TIA1, TICAM2, TIMCC, TIMM10B, TIMP2, TLE4, TLK1,
TLL1, TLNRD1, TMBIM6, TMED10, TMED2, TMED7, TMED7-TICAM2, TMEM106B, TMEM144, TMEM14A, TMEM18, TMEM181, TMEM182, TMEM184B, TMEM25, TMEM260, TMEM267, TMEM64, TMEM65, TMEM70, TMPRSS13, TMTC2, TNFRSF10B, TNS1, TOMM40L,
TOMM5, TOP2B, TPM1, TPM4, TPR, TPT1, TRA2A, TRAPPC2, TRIAP1, TRIB2, TRIM2, TRIM23, TRPS1, TSC22D2, TSPAN1, TSPYL4, TTC5, TTK, TTPAL, TUBA1B, TUBA1C, TXNDC5, UAP1, UBE2D1, UBE2E3,
UBE2G1, UBE2I, UBE2L3, UBE2W, UBE4A, UBL4A, UBP1, UBQLN4, UBTD2, UBXN2B, UBXN4, UBXN7, UGT8, URI1, USP31, USP33, USP38, USP46, USP48, USP6NL, UTP25, UTRN, VAMP4, VAPA, VCPIP1,
VGLL3, VMA21, VMP1, VPS36, VPS50, VSNL1, VTA1, VTI1A, VXN, WARS1, WDFY3, WDR1, WDR17, WDR26, WDR36, WDR37, WDR82, WEE1, WIZ, WNT5A, WSB1, WSB2, WWC3, XIAP, XPO1,
XPO4, XPO5, YAP1, YME1L1, YPEL5, YTHDF3, YWHAG, YWHAH, YWHAQ, ZBTB20, ZBTB34, ZBTB41, ZBTB5, ZBTB7A, ZC3H6, ZCCHC14, ZDHHC17, ZDHHC18, ZDHHC3, ZFP37, ZFP62, ZFP91, ZMAT3, ZMPSTE24, ZMYND11,
ZMYND8, ZNF12, ZNF134, ZNF217, ZNF24, ZNF257, ZNF260, ZNF264, ZNF318, ZNF326, ZNF333, ZNF410, ZNF445, ZNF501, ZNF518A, ZNF518B, ZNF586, ZNF598, ZNF609, ZNF618, ZNF624, ZNF627, ZNF681, ZNF700, ZNF704,
ZNF805
